# medullary collecting duct cell

Organism: Homo sapiens
Source: Harmonizome dataset TISSUES Text-mining Tissue Protein Expression Evidence Scores
Set type: tissue
Association: protein-tissue associations from automated text-mining of biomedical literature
Measurement: association by text-mining

Medullary collecting ducts are divided into outer and inner segments, the latter reaching more deeply into the medulla. The variable reabsorption of water and, depending on fluid balances and hormonal influences, the reabsorption or secretion of sodium, potassium, hydrogen and bicarbonate ion continues here. (BRENDA Tissue and Enzyme Source Ontology, BTO_0004535)

Genes (38):
- AQP2 (aquaporin 2)
- TINAG (tubulointerstitial nephritis antigen)
- SLC4A3 (solute carrier family 4 member 3)
- SLC26A7 (solute carrier family 26 member 7)
- FOXI1 (forkhead box I1)
- ADM (adrenomedullin)
- EDN3 (endothelin 3)
- ETV5 (ETS variant transcription factor 5)
- RAMP3 (receptor activity modifying protein 3)
- HOXB7 (homeobox B7)
- SLC9A3 (solute carrier family 9 member A3)
- RAMP2 (receptor activity modifying protein 2)
- WNT11 (Wnt family member 11)
- DNAH8 (dynein axonemal heavy chain 8)
- CA4 (carbonic anhydrase 4)
- P2RX4 (purinergic receptor P2X 4)
- CALCRL (calcitonin receptor like receptor)
- STC1 (stanniocalcin 1)
- P2RY2 (purinergic receptor P2Y2)
- P2RX1 (purinergic receptor P2X 1)
- ETV4 (ETS variant transcription factor 4)
- P2RX2 (purinergic receptor P2X 2)
- RYR2 (ryanodine receptor 2)
- GPC3 (glypican 3)
- ADRA1D (adrenoceptor alpha 1D)
- NPPA (natriuretic peptide A)
- SGK1 (serum/glucocorticoid regulated kinase 1)
- EDN1 (endothelin 1)
- TSC2 (TSC complex subunit 2)
- ATP11A (ATPase phospholipid transporting 11A)
- EPOR (erythropoietin receptor)
- PDE5A (phosphodiesterase 5A)
- GSN (gelsolin)
- SLC14A2 (solute carrier family 14 member 2)
- CA2 (carbonic anhydrase 2)
- PTGS2 (prostaglandin-endoperoxide synthase 2)
- ADRA2B (adrenoceptor alpha 2B)
- CAV1 (caveolin 1)
